atrial ventricular junction remodeling (GO:0003294)
Rattus norvegicus, miEAA, GO Annotations indirect mature

microRNAs (1):
- rno-miR-1-3p
